Gene set: RPMI-8866
Species: Homo sapiens
Database: Harmonizome dataset COSMIC Cell Line Gene Mutation Profiles
Description: Human B lymphoid cell line, established from the peripheral blood of a 51-year-old American woman with chronic myelogenous leukemia in May 1966. (BRENDA Tissue and Enzyme Source Ontology, BTO_0004206)
Set type: cell line
Association: gene-cell line associations by mutation of gene in cell line
Measurement: gene mutation by data aggregation

Genes (653):
ZIC4, MUC5B, BCL11A, MAP10, PDE12, MACC1, NFIC, SEMA4D, TARBP1, ZHX3, PDIA6, FRMPD4, OSBPL1A, ZNF280D, MAST2, TSC22D1, ATP9A, KCNE2, UHRF2, TMEM98, ARAP3, H2AC7, PCLO, SOCS2, MYO15A,
ZNF608, PAEP, DNAH5, SLC16A2, TBX21, SNTB1, SLC13A2, GNAZ, TGM5, LPL, TTC12, UPRT, HCRTR1, ABLIM2, MYO3B, WDFY1, PTPN18, DIP2C, OR4C15, NDRG3, INO80C, HYDIN, MAST4, ADAMDEC1, SYNPO,
FBXO25, MYOM1, LIFR, UCKL1, RHOB, TRAM1L1, LIPE, OSBPL2, PROS1, IDUA, PCDHB2, ABCC2, ZNF83, DERA, JADE3, ZSCAN5DP, OR9K2, CST6, UPF1, ERC1, RARS1, EGF, USP30, SLC20A2, OR1A2,
RERG, CASZ1, FCRL1, ZFP69B, MICAL1, MAMLD1, TMEM132C, ITPR2, POTED, ENOX1, AHNAK2, SLC17A9, SPATA12, TRIM16, ZFTRAF1, ARHGAP21, USP11, TNPO2, PKN1, PDS5B, TXNL1, PTPRS, B3GALT5, NAV3, OR4A16,
KCNJ8, INSM2, BCOR, ARHGAP29, FLG2, KIF15, TKTL2, RASAL2, USPL1, PSG1, PHF8, MYOD1, PPP1R13L, CDK15, NFATC2, RNF213, ATAD2B, ADGRG6, COL4A2, TUBA3C, SPTBN1, CDC25B, USP19, DST, SLC16A9,
TRIML2, PUM3, ARHGEF40, ETV4, PRDM9, PLB1, AGBL1, SLC7A2, ATG4C, KIF4B, TMLHE, MYOCD, H4C11, RAPGEFL1, TRIM29, HTT, NRCAM, COLQ, ZNF841, TUBB7P, IRAK2, HECW1, AVIL, H3C7, LRRC4B,
RUNX1T1, TRPV5, ERI1, ZNF516, LENG9, DZANK1, OR52K2, KRT2, CASP12, MXRA5, PLA2R1, FURIN, LARS1, FBXO22, PLEKHG7, ARHGEF6, EVC2, GRIN1, CRB1, OR52A1, ADCY6, GCM1, BRWD3, RBAK, ZMYM3,
FHL1, ELMO1, LINGO3, PRPF6, PRRC2B, ITGA2, ZPLD1, KIF21A, NKX6-3, KRT80, OR51S1, UBXN11, PISD, PGP, GLI3, PITPNM3, HCN4, MICALL2, ZNF283, HHLA1, TLR10, DCDC1, MAP3K9, ZNF630, SANBR,
DLD, OBSCN, GRID2IP, MACF1, OR10A3, DNAH14, ZDHHC24, DPPA4, ASH1L, RPRD2, TCF19, C5, LRIT1, SERPINF1, DENND1B, CARD10, CYP1A1, GOLPH3, FDFT1, PLCB3, GRIN2B, SCRIB, DOCK1, ST3GAL4, GALNS,
TG, GOLGA8J, TAS2R20, ASXL2, APLP1, CDKL5, RP1L1, CCHCR1, GMIP, ADAM29, PRDM5, ADAM33, PMM1, SPZ1, ASPH, KDR, ARHGEF19, LSG1, MYH7, ANKRD27, MLEC, PRKG2, EYS, SCN11A, LIN9,
LHX9, CCN6, KRT40, CCDC30, DSTYK, SLC30A6, E2F7, DIAPH3, TRIM36, VARS1, REXO1, PRKAR1A, SMYD3, ZXDA, POU2F2, HRH3, HEATR1, LEPR, PCSK1, AMBRA1, SI, WDFY3, GPR174, ZNF223, HDAC2,
PDE4B, PLEKHD1, DCK, EPHB6, PPM1A, THSD4, CACNA1C, BRSK1, RABEP1, UBE4A, ARHGAP32, PES1, ADGRG7, LRP1B, ADCY2, TAFA4, PLEKHH3, MRPL32, IL17RA, ZNF26, DBX2, AMBN, BTN2A1, LRFN4, CXCR3,
FAT1, NPAS4, MUC4, FBXO46, AIFM3, DDX1, SYT16, CYP8B1, FNBP1, PLG, UBE2U, COL4A3, KCTD17, TCHH, MMP13, CPEB1, INTS10, EOMES, LRRC49, CD46, OR2T8, SLC12A9, PMPCA, LRBA, UROS,
TCHP, SPATA1, P2RY4, GPAA1, NOVA1, TTLL4, DDX3X, ARL9, GC, MYH1, OR8H3, CAND2, DMGDH, VPS13D, HDAC9, TACC2, EBF2, VAV2, IRF7, SH2D2A, NFRKB, PTK2, VNN1, VPS13A, NTN5,
SPRED2, CFAP44, KMT2C, TRPS1, EXTL2, ZNF800, RHBG, GPR50, SLC10A5, MPP1, FANCB, PCDHGA8, ASXL3, FAM110C, ZNF385D, MYOM2, HARS1, GMPR, FGGY, HSD3B7, FYCO1, PIK3CD, CDH20, ROR1, OPA1,
SPARCL1, GPRC6A, SEL1L2, KMT2D, ATP13A1, CAMSAP3, STAU2, STK32C, ATG2B, CEP192, GBP6, ABCA9, OGG1, MOCS3, HEPH, BCO2, MTF2, GRK2, GPSM2, FAT4, ADGRG4, PLAAT5, DSCAM, EPHA5, SLC7A4,
ACSS1, MUC16, COL4A1, CAPN6, PCDHA13, MAGEC3, GAB3, ASAH1, NRXN1, MASP1, DYNC2H1, PAQR6, COPA, WASF3, DCUN1D4, TMC5, TNXB, ZNF311, DSCC1, CADM4, ZNF880, ZFPM2, ATP13A4, CHAF1A, CCNB3,
CDON, PIGR, INSR, RAB4A, HOXA9, ABL1, ADRA2C, SH3TC2, APC, NEB, USP22, MUC5AC, FRY, ARHGAP17, GOLM1, OR2T33, SUV39H1, KRTAP24-1, CAMSAP2, MAGEA4, HIC2, HEATR5B, PARP2, PTPRN, TRPC4,
AGTR2, TRIP6, DNAH3, NF1, ZC3H12B, CASP2, PCDH11X, TENM2, KRTAP12-3, FOXN4, LMOD3, OR4S1, FAM81B, RPTN, SALL3, ALDH1A2, UNC45B, TDRD5, TMBIM1, PCDHB8, POU5F2, ZNF845, ZNF449, NUP160, KPNA1,
DNM2, CPM, TBC1D25, KCNT2, SHC4, MAN2A2, IL11RA, CRPPA, NEFM, PRSS45P, HEPHL1, TEX11, UGGT1, ABCA7, MED12L, HARS2, HTR3E, ACOX3, RYR1, RSPH3, GRIA2, SLCO6A1, KRTAP2-1, TMEM79, SLC47A2,
AQP4, CCN3, SMARCA1, PDGFRL, REG1B, CLEC10A, TMEM201, TTC28, ZNF568, PPP1R18, MLXIPL, MLH1, KRT34, MFSD2A, NIBAN1, CALB2, OC90, NBEA, FBLN7, RAG1, CLDN16, CTCF, MPDZ, SCAP, TSC2,
DYTN, ZNF611, ZFYVE26, CYP4A22, ROBO2, IGSF9, FYB1, SVIL, RAB11FIP1, MAP3K13, CPLX4, CYP2C9, OTOF, CACNA1H, H1-3, H3C8, NPNT, ZNF440, ABL2, GDF11, ESRRB, TRIB2, GET4, PAPPA2, PTPRQ,
GLDN, MTFR1L, ZFC3H1, DVL1, DMD, TUBB8, LEAP2, DMTN, H1-2, TMEM121, WDR72, DCLK2, BIRC3, LRRCC1, MPC1, PCDHA12, COL11A2, WDR19, COL6A3, CLCN5, DUSP1, APLP2, P2RX6, ADCY5, PI4KA,
CDH12, NFKB2, RXFP2, H1-4, COL19A1, PKHD1L1, ZNF710, TTYH2, ZW10, APOL3, XIRP1, MYO18B, DDB2, PRDM14, RANBP2, CD93, LILRB1, TRRAP, NCF2, SLC30A8, SLC25A45, AGMAT, SREBF2, KIAA1217, GRIA3,
ENTREP2, PNPLA5, PRR21, GPR171, IRF2BP2, XPOT, F7, DBR1, PRRC2A, PPP2R3A, CCDC40, AHCTF1, KRTAP20-4, ADCY10, ABHD12B, MSLN, ROCK1, HTR7, ZDHHC5, PLCD1, PAN2, SETBP1, PTPN21, AHNAK, CCL21,
SLIT3, FGG, ARHGEF26, TNN, MXRA8, TIAM2, PKD1L3, MBNL1, ARHGAP25, TMEM44, NAV2, PLXNA3, CPA6, SERPINA1, RBPJL, ZNF318, PIEZO2, SYNE1, MATN2, SKIC2, GALNT15, MAPK8IP1, LDHAL6B, ZNF101, OXER1,
EDDM3B, SHPRH, CNTNAP2
